Organism: Mus musculus
Source: miEAA, miRTarBase mature

microRNAs (5):
- mmu-miR-223-3p
- mmu-miR-3065-5p
- mmu-miR-344d-3p
- mmu-miR-344e-3p
- mmu-miR-410-3p

microRNA set: Klf12
